AGGF1
Homo sapiens, Enrichr library BioPlex 2017

Set type: proteins that physically interact with the named protein or belong to its complex
Resource: http://bioplex.hms.harvard.edu/

Genes (11):
COP1 IKBIP RAE1 SCGN UPF3A YAF2 YEATS4 ZC4H2 ZNF408 ZNF414 ZNF785
